ZNF627 (zinc finger protein 627)
Homo sapiens, ChEA3 tissue library, cervix

Content: genes co-expressed with the factor in samples of this tissue

Co-expressed genes (300):
ZNF436, CUL5, GABPA, UBE2Q2, MMP16, IL6ST, ZNF25, CTD-2331H12.5, CEP170, JCAD, PPM1B, RAD17, MAP4K5, ZNF184, TRHDE, TBC1D19, KIFAP3, ZNF260, PTPN21, LCA5, HDHD2, C1QTNF7, HPSE2, MSANTD3-TMEFF1, L3MBTL3,
MAP9, MAPK10, ARL1, GRIA3, SGCD, MAP6, RNF146, TRO, ZNF606, ZNF189, RP11-566K19.5, SGMS2, CDC50A, LRFN5, RPL23AP7, RAB23, TMX3, RCBTB1, ZNF287, SNCAIP, PRR16, CYYR1, PDZRN3, TMEM64, PIK3CA,
LHFPL6, PCDHGA4, MYO5A, FRZB, RAB9B, FRS2, ZNF853, ZNF135, RASL12, PTPRD, SEPTIN2, CYS1, SPTLC1, HNRNPLL, RAB18, TMEM117, SP3, RSPO1, TUBA1A, LPAR1, CCDC80, TMEM200C, CSRNP3, FAM90A11, ZNF491,
MAGED4, NDN, PPP4R2, ZEB1, DPY19L4, ANKRD35, TSPYL5, ZSCAN23, HYDIN2, SALL1, NR1D2, LRCH1, FAM8A1, ZNF502, PKD2, ZNF454, FNDC4, DYRK3, FBXO11, KLF17P2, DKK3, RAB28, TMEM132D, BNC2, CNTN4,
ARMCX1, RND3, SMO, EVC2, RP11-578F21.10, JAM3, ADGRL3, PPFIA2, MYLK, BDH2, RARB, SFRP1, MAGED4B, GPR161, LTBP2, PCDHGA2, SNCA, C8orf48, RNF144A, KCNMA1, ZMYND11, EHBP1, RMDN2, ZNF214, MEGF10,
GSTA4, ZNF521, WDR26, C2orf69, PNMA8B, ZNF14, EHD3, ALDH1A1, SCN2A, PCDHGA3, CLIC4, TBC1D2B, PLPP4, SRPX, DCHS1, AC013461.1, DIXDC1, PCDHGB4, PURG, SERP2, HEPH, OLFML3, GOPC, GTF2IP4, MINDY3,
TCAF1, HFM1, H2BW2, TMEM150C, PCDHGB7, CYP2U1, PCDHB5, PCDHGA11, TMSB15A, RRM2B, PXK, GJA1, DPP4, SNX9, OSBPL1A, MICU3, WWTR1, ZNF254, GOLGA6L5P, NR0B1, FAP, LRCH2, EEA1, TENM4, LEPR,
SOCS5, AKAP19, MIMS2, LL0XNC01-240C2.1, CRYM, DESI2, ZNF420, SLC35A5, SCARB2, CTSO, CCDC39, TSHZ3, ABCA9, PAMR1, WT1, TPST1, RECK, RET, TCEAL2, PCDHGB5, KLHL4, STRADB, MME, PRDM8, FMOD,
GNA14, IFT70A, NUDT11, ADGRL4, EPB41L5, CORO2B, HHIPL1, PKIA, BBS10, TMEM200A, JAZF1, MAGEH1, IL33, MAP1A, NAP1L3, TMEM87B, STON1-GTF2A1L, METTL24, CCDC178, TMEFF1, ACSS3, PEG3, TSPAN11, LRRC66, RHOQ,
KIAA1755, ITGAV, KCND2, RNF11, SYT1, SERINC1, SHC3, TEK, CNTNAP3P1, ZBTB1, GAS2, DNAI3, EDA2R, BRINP1, SPATA7, RP11-517P14.7, FAIM2, HOXD13, C14orf132, CYP39A1, TMEM98, SRPX2, EDNRA, FGF10, CDH20,
COL14A1, PCDHA3, FAM162B, CDO1, PCMTD1, F2R, RUNX1T1, C19orf18, DACH1, TMEM252, XPNPEP2, EPS8, TMEM263, STON1, CNRIP1, TMX4, KIAA0232, PCDHGA12, NARS2, PCDHA2, CLIP3, USP30, PCDHGB3, MSRB3, FIG4,
ZFHX4, EML1, GPRASP2, NLGN1, PGM5, ZNF322, CCDC8, KDR, TMEM35A, PDE5A, CATSPERT, RNF14, FAM114A1, NFYB, RSL24D1P11, SNX30, MTCL3, MYO1D, KYAT3, ZNF510, ERICH2, ZNF354C, PTN, FGF7, PROS1
